Organism: Aspergillus nidulans FGSC A4
Source: Gene Ontology annotations
Aspect: molecular function
Evidence codes: IBA biological aspect of ancestor; IEA electronic annotation; IMP mutant phenotype

Genes annotated directly (1):
- ANIA_07451: enables, IMP PMID:173707; IMP PMID:4148302; IBA; IEA

GO term: L-glutamate dehydrogenase (NAD+) activity
Catalysis of the reaction: L-glutamate + NAD+ + H2O = 2-oxoglutarate + NH4+ + NADH + H+.
Identifier: GO:0004352
Parent terms: is a L-glutamate dehydrogenase [NAD(P)+] activity
